# P10.p

Organism: Caenorhabditis briggsae
Source: WormBase anatomy annotations

descendent cell of P10, posterior

Genes expressed here (1):
- Cbr-catp-1 (Protein CBR-CATP-1): WBPaper00029059

Identifier: WBbt:0006898
Parent terms: is a post-embryonic cell
